Gene list: ionomycin
Species: Homo sapiens
Database: Harmonizome dataset GeneRIF Biological Term Annotations
Description: A very long-chain fatty acid that is docosa-10,16-dienoic acid which is substituted by methyl groups at positions 4, 6, 8, 12, 14, 18 and 20, by hydroxy groups at positions 11, 19 and 21, and by a (2',5-dimethyloctahydro-2,2'-bifuran-5-yl)ethanol group at position 21. An ionophore produced by Streptomyces conglobatus, it is used in research to raise the intracellular level of Ca(2+) and as a research tool to understand Ca(2+) transport across biological membranes. (Chemical Entities of Biological Interest Ontology, CHEBI_63954)
Set type: biological term
Association: gene-biological term associations from literature-supported statements describing functions of genes
Measurement: association by literature curation

Genes (7):
- SGK1 (serum/glucocorticoid regulated kinase 1)
- ANO6 (anoctamin 6)
- ADAM10 (ADAM metallopeptidase domain 10)
- CD7 (CD7 molecule)
- FCGR3B (Fc gamma receptor IIIb)
- ADAM17 (ADAM metallopeptidase domain 17)
- SCNN1A (sodium channel epithelial 1 subunit alpha)
